Organism: Danio rerio
Source: FishEnrichr library GO Biological Process GeneRIF Predicted zscore
Set type: genes predicted for the term from their co-expression with genes already linked to it

Genes (90):
- abcc6a (ATP binding cassette subfamily C member 6a)
- ahctf1 (AT-hook containing transcription factor 1)
- ajuba (ajuba LIM protein)
- apela (apelin receptor early endogenous ligand)
- aspm (assembly factor for spindle microtubules)
- aurka (aurora kinase A)
- bmp3 (bone morphogenetic protein 3)
- brca2 (BRCA2 DNA repair associated)
- cad (carbamoyl-phosphate synthetase 2, aspartate transcarbamylase, and dihydroorotase)
- ccnd1 (cyclin D1)
- cdc25b (cell division cycle 25B)
- cdt1 (chromatin licensing and DNA replication factor 1)
- cdx4 (caudal type homeobox 4)
- cemip2 (cell migration inducing hyaluronidase 2)
- cenpw (centromere protein W)
- chd7 (chromodomain helicase DNA binding protein 7)
- chd8 (chromodomain helicase DNA binding protein 8)
- ctnna1 (catenin alpha 1)
- cyp11a1.1 (cytochrome P450 family 11 subfamily A member 1, tandem duplicate 1)
- cyp26a1 (cytochrome P450 family 26 subfamily A member 1)
- ddx27 (DEAD-box helicase 27)
- ddx39ab (DExD-box helicase 39Ab)
- dhx16 (DEAH-box helicase 16)
- dkc1 (dyskerin pseudouridine synthase 1)
- dlx3b (distal-less homeobox 3b)
- dtl (denticleless E3 ubiquitin protein ligase adapter)
- dvl2 (dishevelled segment polarity protein 2)
- egf (epidermal growth factor)
- elavl1a (ELAV like RNA binding protein 1a)
- entpd5a (ectonucleoside triphosphate diphosphohydrolase 5a)
- epcam (epithelial cell adhesion molecule)
- esco2 (establishment of sister chromatid cohesion N-acetyltransferase 2)
- ezh2 (enhancer of zeste 2 polycomb repressive complex 2 subunit)
- fbl (fibrillarin rRNA 2'-O-methyltransferase)
- fgfr1a (fibroblast growth factor receptor 1a)
- gar1 (GAR1 ribonucleoprotein)
- gdf3 (growth differentiation factor 3)
- gspt1l (G1 to S phase transition 1, like)
- hcfc1a (host cell factor C1a)
- hdac1 (histone deacetylase 1)
- hells (helicase, lymphoid specific)
- her7 (hairy and enhancer of split related-7)
- hmmr (hyaluronan mediated motility receptor)
- id1 (inhibitor of DNA binding 1, HLH protein)
- ippk (inositol-pentakisphosphate 2-kinase)
- jmjd6 (jumonji domain containing 6, arginine demethylase and lysine hydroxylase)
- kri1 (KRI1 homolog)
- lbr (lamin B receptor)
- ncapd2 (non-SMC condensin I complex, subunit D2)
- ncaph (non-SMC condensin I complex, subunit H)
- nipblb (NIPBL cohesin loading factor b)
- nolc1 (nucleolar and coiled-body phosphoprotein 1)
- nucleolin (nucleolin multifunctional protein)
- nusap1 (nucleolar and spindle associated protein 1)
- pard6gb (par-6 family cell polarity regulator gamma b)
- pip5k1aa (phosphatidylinositol-4-phosphate 5-kinase, type I, alpha, a)
- plk1 (polo-like kinase 1 (Drosophila))
- plrg1 (pleiotropic regulator 1)
- polr1d (RNA polymerase I and III subunit D)
- pou5f3 (POU domain, class 5, transcription factor 3)
- prmt6 (protein arginine methyltransferase 6)
- ptmab (prothymosin alpha b)
- rab8a (RAB8A, member RAS oncogene family)
- rac1a (Rac family small GTPase 1a)
- racgap1 (Rac GTPase activating protein 1)
- rasl11b (RAS-like, family 11, member B)
- ror2 (receptor tyrosine kinase-like orphan receptor 2)
- sae1 (SUMO1 activating enzyme subunit 1)
- sass6 (SAS-6 centriolar assembly protein)
- shha (sonic hedgehog signaling molecule a)
- shhb (sonic hedgehog signaling molecule b)
- slc43a1a (solute carrier family 43 member 1a)
- smarca4a (SWI/SNF related BAF chromatin remodeling complex subunit ATPase 4a)
- smo (smoothened, frizzled class receptor)
- snai1a (snail family zinc finger 1a)
- snu13b (SNU13 homolog, small nuclear ribonucleoprotein b (U4/U6.U5))
- sox19a (SRY-box transcription factor 19a)
- ssrp1a (structure specific recognition protein 1a)
- tbx16 (T-box transcription factor 16)
- tbxta (T-box transcription factor Ta)
- top2a (DNA topoisomerase II alpha)
- tor1 (torsin family 1)
- tp53 (tumor protein p53)
- ttk (ttk protein kinase)
- uhrf1 (ubiquitin-like with PHD and ring finger domains 1)
- utp25 (UTP25 small subunit processor component)
- vangl2 (VANGL planar cell polarity protein 2)
- wdr18 (WD repeat domain 18)
- wee1 (WEE1 G2 checkpoint kinase)
- wnt5b (wingless-type MMTV integration site family, member 5b)

Gene set: spinal cord oligodendrocyte cell differentiation (GO:0021529)
